Organism: Drosophila melanogaster
Source: Gene Ontology annotations
Aspect: biological process
Evidence codes: ISS sequence or structural similarity

Genes annotated directly (1):
- ABCB7 (ATP binding cassette subfamily B member 7): involved in, ISS

GO term: iron-sulfur cluster export from the mitochondrion
The directed movement of iron sulfur clusters from inside the mitochondrion into the cytosol by crossing the inner mitochondrial membrane.
Identifier: GO:0140466
Parent terms: is a iron-sulfur cluster transmembrane transport
